Relations of Homo sapiens KCNN1 in MSigDB transcription factor motif sets, through Pathway Commons

KCNN1 has its expression controlled by ESRRA; FOXO1; FOXO4; HMX1; MEF2A; SP1.